# Foxp3 (forkhead box P3)

Organism: Mus musculus
Source: DoRothEA, low-confidence levels D and E
Confidence scale: A (highest, curated) to E (lowest, predicted from motifs or co-expression)

Confidence D, negative mode of regulation (2):
- Brca1 (breast cancer 1, early onset)
- Il2 (interleukin 2)

Confidence D, positive mode of regulation (9):
- Ccr4 (C-C motif chemokine receptor 4)
- Cdkn1a (cyclin dependent kinase inhibitor 1A)
- Erbb2 (erb-b2 receptor tyrosine kinase 2)
- Ifng (interferon gamma)
- Il10 (interleukin 10)
- Il2ra (interleukin 2 receptor, alpha chain)
- Satb1 (special AT-rich sequence binding protein 1)
- Usp21 (ubiquitin specific peptidase 21)
- Zfp13 (zinc finger protein 13)
